Organism: Mus musculus
Source: Gene Ontology annotations
Aspect: biological process
Evidence codes: IBA biological aspect of ancestor; IEA electronic annotation; ISO sequence orthology

Genes annotated directly (1):
- Pdxk (pyridoxal (pyridoxine, vitamin B6) kinase): involved in, IEA; IBA; ISO

GO term: pyridoxal 5'-phosphate salvage
Any process that generates pyridoxal 5'-phosphate, the active form of vitamin B6, from derivatives of it without de novo synthesis.
Identifier: GO:0009443
Synonyms: pyridoxal 5' phosphate salvage
Parent terms: is a pyridoxal 5'-phosphate biosynthetic process; is a metabolic compound salvage
